Organism: Bos taurus
Source: Gene Ontology annotations
Aspect: biological process
Evidence codes: IEA electronic annotation

Genes annotated directly (1):
- PRICKLE1 (prickle planar cell polarity protein 1): involved in, IEA

GO term: post-anal tail morphogenesis
The process in which a post-anal tail is generated and organized. A post-anal tail is a muscular region of the body that extends posterior to the anus. The post-anal tail may aid locomotion and balance.
Identifier: GO:0036342
Parent terms: is a anatomical structure morphogenesis
